# Progressive distal muscular atrophy

Organism: Homo sapiens
Source: Human Phenotype Ontology gene annotations

Progressive muscular atrophy affecting muscles in the distal portions of the extremities.

Genes with this phenotype in their diseases (35):
- ANG (angiogenin): Amyotrophic lateral sclerosis (ORPHA:803, frequent)
- ANXA11 (annexin A11): Amyotrophic lateral sclerosis (ORPHA:803, frequent)
- ASAH1 (N-acylsphingosine amidohydrolase 1): spinal muscular atrophy-progressive myoclonic epilepsy syndrome (OMIM:159950)
- ATXN2 (ataxin 2): Amyotrophic lateral sclerosis (ORPHA:803, frequent)
- CCNF (cyclin F): Amyotrophic lateral sclerosis (ORPHA:803, frequent)
- CFAP410 (cilia and flagella associated protein 410): Amyotrophic lateral sclerosis (ORPHA:803, frequent)
- CHCHD10 (coiled-coil-helix-coiled-coil-helix domain containing 10): Amyotrophic lateral sclerosis (ORPHA:803, frequent)
- CHMP2B (charged multivesicular body protein 2B): Amyotrophic lateral sclerosis (ORPHA:803, frequent)
- DAO (D-amino acid oxidase): Amyotrophic lateral sclerosis (ORPHA:803, frequent)
- DCTN1 (dynactin subunit 1): Amyotrophic lateral sclerosis (ORPHA:803, frequent)
- ERBB4 (erb-b2 receptor tyrosine kinase 4): Amyotrophic lateral sclerosis (ORPHA:803, frequent)
- FIG4 (FIG4 phosphoinositide 5-phosphatase): Amyotrophic lateral sclerosis (ORPHA:803, frequent)
- FUS (FUS DNA/RNA binding protein): Amyotrophic lateral sclerosis (ORPHA:803, frequent)
- GLE1 (GLE1 RNA export mediator): Amyotrophic lateral sclerosis (ORPHA:803, frequent)
- GLT8D1 (glycosyltransferase 8 domain containing 1): Amyotrophic lateral sclerosis (ORPHA:803, frequent)
- HNRNPA1 (heterogeneous nuclear ribonucleoprotein A1): Amyotrophic lateral sclerosis (ORPHA:803, frequent)
- LRP12 (LDL receptor related protein 12): Amyotrophic lateral sclerosis (ORPHA:803, frequent)
- MATR3 (matrin 3): Amyotrophic lateral sclerosis (ORPHA:803, frequent)
- NEFH (neurofilament heavy chain): Amyotrophic lateral sclerosis (ORPHA:803, frequent)
- NEK1 (NIMA related kinase 1): Amyotrophic lateral sclerosis (ORPHA:803, frequent)
- OPTN (optineurin): Amyotrophic lateral sclerosis (ORPHA:803, frequent)
- PFN1 (profilin 1): Amyotrophic lateral sclerosis (ORPHA:803, frequent)
- PNKP (polynucleotide kinase 3'-phosphatase): Ataxia-oculomotor apraxia type 4 (ORPHA:459033, occasional)
- PRPH (peripherin): Amyotrophic lateral sclerosis (ORPHA:803, frequent)
- SOD1 (superoxide dismutase 1): Amyotrophic lateral sclerosis (ORPHA:803, frequent)
- SQSTM1 (sequestosome 1): Amyotrophic lateral sclerosis (ORPHA:803, frequent)
- TAF15 (TATA-box binding protein associated factor 15): Amyotrophic lateral sclerosis (ORPHA:803, frequent)
- TARDBP (TAR DNA binding protein): Amyotrophic lateral sclerosis (ORPHA:803, frequent)
- TBK1 (TANK binding kinase 1): Amyotrophic lateral sclerosis (ORPHA:803, frequent)
- TREM2 (triggering receptor expressed on myeloid cells 2): Amyotrophic lateral sclerosis (ORPHA:803, frequent)
- TRPV4 (transient receptor potential cation channel subfamily V member 4): scapuloperoneal spinal muscular atrophy, autosomal dominant (OMIM:181405)
- UBQLN2 (ubiquilin 2): Amyotrophic lateral sclerosis (ORPHA:803, frequent)
- UNC13A (unc-13 homolog A): Amyotrophic lateral sclerosis (ORPHA:803, frequent)
- VAPB (VAMP associated protein B and C): Amyotrophic lateral sclerosis (ORPHA:803, frequent)
- VCP (valosin containing protein): Amyotrophic lateral sclerosis (ORPHA:803, frequent)

Identifier: HP:0008955
Parent terms: is a Distal amyotrophy
